Organism: Homo sapiens
Source: ChEA3 tissue library, cervix
Content: genes co-expressed with the factor in samples of this tissue

Co-expressed genes (300):
NCF1B RPL23AP59 KLRF1 SPESP1 HMSD CCL8 RP11-248J23.5 DEFB1 CXCL10 ATP10A TXNP4 MTMR8 RP11-360D2.2 HSPE1P18 TRAV12-3 RP11-319C21.1 CYCSP20 CR1L CCL3L1 RP11-883G10.1 PPP1R12BP1 AK4P6 AC002486.2 TXNP7 RP11-699A7.1
OR6K4P CTD-2347I17.1 AC073464.11 CLPS RP11-262M14.2 SERPINI2 RP11-8P13.1 RP11-546B8.5 RP11-560I19.2 TWF1P1 RPS18P1 LRTM2 HTR3E RPL3P11 RGPD4 RPSAP1 TRIM60 SDHCP4 LRRC37A14P HSPD1P2 AP001258.5 CMKLR1 RP11-555K12.1 RPL36AP45 RPL31P7
RP4-799P18.5 ST13P11 YES1P1 FAM204BP RPL23AP86 GTF3AP2 RP11-759L5.2 AC097523.1 SCN4B ST13P19 HNRNPA1P21 RP11-367G18.2 RP11-466F5.4 GPR12 HNRNPA3P10 RPL12P8 CTD-2036J7.1 AC090286.2 UBA52P8 KLKB1 SPATA9 RPS3AP43 RSAD2 CLEC9A AC073610.5
RGS22 ITPRID1 CDH26 ETV7 CTB-47B11.1 CYP19A1 RPS27AP3 ERICH6B CD72 RP11-383F6.1 EPSTI1 CXCR3 HESX1 PPIAP23 AC091654.7 RPL3P5 MYCT1 TRGV5 PRSS55 GBP4 RPS12P18 SLC51B RPL30P12 RPL5P22 RPL5P17
SELE EFHC2 RP11-368M16.3 GBP1 IDO1 OSTCP1 PTMAP8 CPA6 TNFSF11 RPL21P110 BSPRY SYCP1 RPL7P23 GIMAP5 RPL23AP38 RPL21P50 EIF4A1P13 TXNP3 ERO1B TNFSF10 APELA RP11-91P24.1 SKP1P1 TREML4 RP3-393E18.1
RPL21P42 AGMO RPS15AP5 RP11-366M4.2 HSP90AA2P RP11-30B1.1 VAMP5 RP11-114M5.1 SHC1P2 CACYBPP2 NT5C3A BTLA RP11-123M21.2 RP11-624J6.2 FTH1P16 RP11-221H10.2 UGT1A7 ANGPT4 HNRNPA1P3 CLDN14 SERPINE3 RP11-274E7.2 IRF8 RP11-22C11.1 ZG16
GBP5 CEACAM3 HSPE1P7 RP11-218F4.2 PSME2P2 PTMAP2 PACRG UGT2B15 RPL10P15 HSP90AB4P LDLRAD1 RAB6D AC015688.3 RNASE3 HSPA6 RP11-266I3.1 RP11-392P7.1 KLK11 IFI27 MSANTD1 UBE2L6 MT1H C11orf65 GIMAP6 RPS12P21
CLIC4P1 RP1-228H13.1 RGSL1 GOLGA8S CD300LF STAP1 PPIAL4E MTND6P18 NT5C3AP1 WI2-1896O14.1 BTNL9 RASAL3 RPS27AP1 PLA2G2C LAMP3 RP4-682C21.2 ZSCAN12P1 TMEM74B CD80 EEF1A1P17 RP11-113C12.2 FAR2P3 CD38 ZNF630 P2RX3
OSCAR RP13-582O9.6 RP11-339A7.1 RPL23AP74 GCH1 RP11-403P14.1 CXCL11 SLC22A1 ANKRD22 AC006445.7 BZW1P1 TMSB4Y PHKA1P1 RNASE2 RP11-195B21.3 INTS6L AC074141.1 RPL23AP58 FUT2BP ZFAND2A MAEL SNX10 APOBEC3B WDR86 GBP3
PDZD9 RPL23AP15 RP11-582E3.4 TXN PLAAT4 ZNF501 ZFP3 RP11-1074O12.1 ACTL11P FANK1 HLA-DOA MTATP6P2 RP11-486A14.1 RP11-254B13.4 ZNF962P AC096649.1 TMEM217 AP000281.1 AC107983.4 RPS23P2 DNASE1L3 RP11-234A1.1 SEPTIN4 MROH8 RFTN1P1
RP1-181J22.1 RP11-365F18.3 PARP11 GBA3 HTR3B ARHGAP42P5 APOBEC3G SMAP2 CGAS APOBEC3A RP11-477G18.1 AF165138.7 AC005086.1 SLAMF7 NUB1 AC092155.1 RP11-359H3.1 SAMD9L RP11-448G4.2 PRMT8 CYP21A2 WFDC8 ACHE KBTBD8 UBBP4
TLR1 CALHM6 RP11-548K23.11 RP11-466F5.3 EIF3EP1 RPL18AP16 RP4-756H11.5 RP11-153M3.1 ACOD1 CD163L1 TTC39B RP11-346D6.4 CLIC2 MT1G FFAR4 CXCL9 RPL34P1 SNHG28 UBBP2 LDHBP1 POU5F1 MDH1B RP11-134E15.2 RP11-290L7.5 RPL21P116

Transcription factor: ASCL2 (achaete-scute family bHLH transcription factor 2)
